Relations of Homo sapiens PPIAL4F in curated interaction databases, through Pathway Commons

PPIAL4F interacts with PNN (IntAct/BioGRID) [PMID 30021884].